microRNA set: GAA
Species: Homo sapiens
Database: miEAA, miRTarBase mature

microRNAs (3):
hsa-miR-32-5p, hsa-miR-92a-3p, hsa-miR-92b-3p
